developmental and epileptic encephalopathy 40
Danio rerio, Alliance of Genome Resources disease annotations

A developmental and epileptic encephalopathy that has material basis in homozygous or compound heterozygous mutation in the GUF1 gene on chromosome 4p12.

Identifier: DOID:0080427
Synonyms: DEE40; early infantile epileptic encephalopathy 40; EIEE40; GUF1-RELATED CONDITION
Parent terms: is a early infantile epileptic encephalopathy; is a autosomal recessive disease; is a developmental and epileptic encephalopathy
Evidence codes: IEA electronic annotation

Associated genes (1):
- guf1 (GTP binding elongation factor GUF1): implicated via orthology, IEA based on GUF1 (Hsa)
